MP_DECREASED_SYNAPTIC_DEPRESSION
Mus musculus, MSigDB 2026.2.Mm, Mammalian Phenotype Ontology

decrease in the duration of the reduction of effectiveness of synaptic connections between neurons and target after repetitive stimulation

Exact source: MP:0002917

Members (13):
Adora1 Bsn Cnr1 Pacsin1 Pcdh17 Pde4b Prkacb Shank3 Shisa9 Stx1a Syn2 Trpv1 Unc13a
